GOBP_POSITIVE_REGULATION_OF_VASCULAR_ENDOTHELIAL_CELL_PROLIFERATION
Homo sapiens, MSigDB 2026.2.Hs, GO biological process

positive regulation of vascular endothelial cell proliferation

Exact source: GO:1905564

Members (23):
SIRT6, PLCG1, HMGB1, MIR21, MDK, MIR135B, FGF2, SP1, PDPK1, ADAM17, MIR27A, AKT3, MIR130A, APLN, MIR499A, MIR495, ITGA4, MIR132, MIR29A, FGFR1, GHRL, MIR126, GHSR
